# GOBP_REGULATION_OF_CELL_CYCLE_G1_S_PHASE_TRANSITION

Organism: Homo sapiens
Source: MSigDB 2026.2.Hs, GO biological process

regulation of cell cycle G1/S phase transition

Members (204):
GFI1B, SLFN11, SMARCD1, RFWD3, DGKZ, TP63, FAM107A, PSME2, ACTL6A, MBLAC1, SMARCB1, MIR15A, UBE2E2, ACVR1, MIR221, MIR515-1, SMARCD2, BCL7C, MTBP, CDK7, CDK2, FHL1, ADAM17, PHF10, CPAP,
MIR15B, MIR26A1, MIR193A, RASSF1, CDC6, TMEM14B, KMT2E, CCNH, AMBRA1, PSME1, KCNA5, RPS27L, BCL7A, CCND1, MIR638, MIR520A, SDE2, STXBP4, PKD1, TCIM, MN1, RBL1, TRIM39, GPR15LG, PSMB5,
LSM10, MIR137, ARID1A, CDKN2C, SUSD2, RRM2, ADAMTS1, PSMA6, DPF1, KIF14, MUC1, MIR519D, PSMA1, TFDP3, SMARCA2, PSMB6, GLI1, PIM1, CDK10, ATP2B4, DPF3, CDKN2D, RPA2, RPTOR, INO80,
APPL1, RB1, TM4SF5, CCND2, RDX, MNAT1, MIR133B, CDKN1C, CCNE2, TFDP1, DPF2, SOX2, KLF4, PLCG2, PRKDC, MIR520H, ZNF655, ARID1B, PTENP1-AS, DCUN1D3, CYP1A1, RGCC, MIR10A, PKD2, PLK3,
EZH2, PPP2CA, SMARCA4, CCL2, STOX1, DDRGK1, FBXO31, E2F1, MIR503, EIF4G1, PSMB7, PSMA2, PSMA4, TBX2, E2F7, MLF1, MIR222, KLF11, PSMB1, TRIAP1, CPSF3, MIR16-1, JADE1, TCF3, RRM1,
PSMB3, TMSB4X, APC, EGFR, WEE1, STIL, DLG1, TERT, SASS6, SMARCD3, CDKN2A, CCND3, BCL7B, MIR495, FGF10, MIR133A1, MIR362, MIR29A, PSMA7, CCNE1, MIR372, BRD7, CDC73, AKT1, MIR29B1,
MIR892B, ZC3H12D, PLCB1, PSME3, SACK1D, DACT1, PSMB4, WAC, MIR214, NANOGP8, ID2, TAF1, CDK2AP2, MYO16, KANK2, PLK5, CDKN1A, PAF1, CRLF3, CDKN2B, MIR208A, MIR873, ACTB, PSMA5, SMARCC2,
ARID2, PAGR1, FBXW7, MIR29C, RBL2, LSM11, PKP3, APPL2, PSMA3, TP53, ANKRD17, CACNB4, DDR2, PTPN6, PRMT2, SMARCE1, MIR451A, SMARCC1, APBB1, PTEN, GPNMB, INHBA, AIF1, CDKN1B, MIR30C2,
PSMB2, PBRM1, ACTL6B, DDX3X

Exact source: GO:1902806
